# SHOX (SHOX homeobox)

Organism: Homo sapiens
Source: ChEA3 tissue library, innate immunity
Content: genes co-expressed with the factor in samples of this tissue

Co-expressed genes (300):
RP11-354K4.1 SPATA17 SLC24A2 SLC13A5 SHH NEUROD1 FGF8 CTD-2062F14.2 ZNF285 PLAG1 SCYL3 ZBTB25 EEF1A1P31 RPS3AP46 ANKS1B EYA1 AC006509.7 AC004386.4 ZNF688 RP11-324H7.1 RP11-503N18.5 SIX3 ERBB3 NAALADL2 RP11-38O23.4
SHISA2 ARHGEF26 SLC3A1 COMP CCNI2 RP5-928E24.4 KB-1980E6.2 MARCKSL1P2 SKINT1L RBM22P2 AC008565.1 MIX23 EXPH5 ARID5B DPP6 CNDP1 WDR43 DCD KAT7 NMD3 ANK3 UBXN6 PLD5 HEPACAM CDH19
Z97634.3 ZNF546 RP11-229P13.2 SRGAP1 CPEB1 MAB21L3 COL8A1 PRRT2 CLDN11 OSBPL6 RP11-24B13.2 SLC60A2P1 RP11-628J14.1 CEP41 RNF152 PKP2 GSDMB GDPGP1 SLC4A1 CHST6 RAD54L2 FANCD2 ZNF462 MGA RP11-350O14.18
CCBE1 PCDHA5 SLX4IP NHSL1 GEMIN6 TBC1D8B ZC3H8 GJD2 CRPPA PDZD8 SPINK9 SPP2 HNRNPA1P54 ASB3 RIT1 ZNF280B FAM107A RP11-93O17.2 RIC8B RNF215 SLC35A3 RP11-325O24.5 AFG2A CHST12 CIBAR1P2
AC109486.1 GOLGA6L2 FBXL17 TRIML2 GSTO2 MTND1P23 PIGR H2BC26 RPS6KA5 PGM5P2 GRAMD4P3 CDIN1 ZBTB8B MARVELD2 INPP5F ATAD3C RIMS2 RP11-290O12.1 FRK TRIM59 ETFBKMT KLHL30 PGBD4 CYP3A5 SAG
OR9Q1 RP5-994D16.11 RPSAP48 ZNF835 GUSBP3 PCDHB1 HERC2P5 UBE2D4 GPLD1 TMEM212 ZNF397 HERC2P8 U2AF1L4 RP11-358L22.2 MS4A2 BTBD9 KCNB1 REXO1L1P LIX1 DIP2C-AS1 CTD-2521M24.4 BMPR1B MIA2 NPFFR1 SULT1B1
SLC30A7 AC009060.1 LIPH TOGARAM2 CNOT7 ZNF70 CCDC122 PLA2R1 PCSK5 SLC9A4 PPM1K GCNT3 RASEF CYP2C9 POTEC METTL8 KCNE4 CA5A H4C15 LETM1 ALG14 MCF2L2 ZNHIT1 COG8 KLRD1
ADAM32 PRKAR2A AC073065.3 FAM221A MYLK3 ZNF268 MGAT4C SENP5 MARVELD3 ZNF26 HERC4 RP11-154D6.2 TTLL5 TMTC3 ATP4B MINAR2 DEPDC4 ADAMTSL3 FBXO15 SCRG1 NEK5 RHD GANC SYT14 SLC26A4
ZDHHC15 FAM228B RP11-113I24.1 FSIP2 LMOD3 PTPN14 ZBTB8A WDPCP FBXL18 RP11-307A17.2 CYP46A1 CFAP54 DNASE1 ZNF527 COL28A1 ABCC9 PTGR3 MOGAT3 PPIAL4G CACNA1D MRPS23 PDZD7 RP11-484L7.1 LRRC74BNL OR8I1P
EFNA5 KCNJ6 TRIM72 MANSC1 CCDC170 RP11-629F19.1 ANKRD30B RP1-321E8.5 VSIG10 AL023875.1 GABBR2 CCDC169 CDC27P1 MSANTD2P1 GYG2P1 GOLGA6L6 CFAP74 ZNF829 HTN1 PIWIL3 RP11-529A4.10 CFAP69 AP002962.1 ANKRD36BP2 GNAI3
SMAD9 NPIPB4 NOPCHAP1 GLIPR1L2 GOLGA6L22 AC156455.2 VDAC1P8 RNFT2 HNRNPL IRAK1BP1 EFCAB11 GNRHR2 TRIM41 CNNM2 KRTAP19-2 ZNF891 OR4C48P SCLY RP11-749H20.3 DNAL1 APOOL FFAR2 RP11-526A4.1 SLC4A5 USP8
AARD KPNA5 RP11-51E20.1 ZDHHC14 TCF23 L2HGDH CMB9-22P13.1 TSPAN10 TMPRSS4 ZNF426 FGF12 SPATA6L ONECUT3 ARID3A LYRM1 HOXB13 RP11-111M22.2 RP11-451G4.2 SPIRE2 PRSS27 PKD1L2 CFAP92 PLPP2 ZNG1C FAM241A
